# posterior neural keel

Organism: Danio rerio
Source: FishEnrichr library Anatomy GeneRIF
Set type: genes linked to the term through PubMed papers that mention both

Genes (16):
epha4a pcdh19 cyp26c1 fgf8a hoxb1b nectin1b shha fgf3 mycn cdh6 notch1a efnb2a cdh7a gli2b nectin1a cyp26b1
